intolerance
Homo sapiens, Harmonizome dataset GeneRIF Biological Term Annotations

Set type: biological term
Association: gene-biological term associations from literature-supported statements describing functions of genes
Measurement: association by literature curation

Genes (99):
INSR CFH IL4 PRKCD AGO2 IMPDH2 TNFRSF1A TCF7L2 SLC7A7 MT-ND5 HFE HSD11B2 IAPP PPARG HMOX1 GNB3 VCAM1 BDNF ICAM1 GIP PPARD IFNGR2 COQ2 MT-TK TPH1
CASQ1 ALDH2 KCNJ11 ISCU AGER SLC6A2 GOT1 MT-CO1 SELENOT AOC1 HHEX PDP1 DBH GGT1 PRKCZ ABCC8 SCG5 NAMPT SLC6A4 SLC22A1 CLDN19 RBP4 SLC2A1 PPARGC1A TNFSF13B
GCG DDT NEUROG3 INS PRLR TNFRSF1B ADRB3 ENPP1 CFB CETP CEP68 PTPRVP ADIPOQ FTO TNFRSF11B SLC2A4 IMPDH1 FSTL3 HSD11B1 ABCC2 TNMD TPMT CTSL ACE DPP4
NEUROD1 CCL24 IL18 LTC4S NCOA5 TNF SLC47A1 LCT SLC22A2 INPPL1 CD36 HNF1A BGLAP IL6 NOS3 GPT SELE FGF2 ABCG2 ABCB1 ALDOB NAT2 RETN STX1A
